small GTPase mediated signal transduction (GO:0007264)
Caenorhabditis elegans, WormEnrichr library Coexpression Predicted GO Biological Process 2018

Set type: genes predicted for the term from their co-expression with genes already linked to it

Genes (200):
lin-59, dgk-1, daf-19, elt-6, unc-10, ehs-1, gid-2, lad-2, grdn-1, zfh-2, mab-20, gap-2, sad-1, hst-3.2, kin-20, set-16, asd-2, plx-2, dpy-27, ceh-48, uig-1, zfp-1, apa-2, ace-3, sma-9,
pac-1, hlb-1, jac-1, gei-4, dpy-22, lin-14, nhr-25, ttx-1, unc-73, B0198.3, syg-1, mvk-1, bet-1, crb-1, cnt-2, unc-70, egl-19, bug-1, syd-1, atgp-1, let-526, unc-43, dct-1, avr-14, aex-3,
qui-1, unc-41, myrf-2, unc-26, elks-1, feh-1, frm-3, dgn-1, unc-53, slo-1, unc-79, unc-9, sup-37, pptr-1, kal-1, spat-3, Y67D8C.9, lgl-1, cbp-1, dsh-1, dlk-1, egl-2, ptb-1, alg-1, unc-6,
ldb-1, jmjd-3.1, marc-4, sol-1, magi-1, twk-11, fmi-1, pxf-1, dys-1, dyn-1, egl-27, rei-2, zag-1, plc-1, casc-3, madd-2, ags-3, fos-1, efn-2, epc-1, unc-36, unc-83, obr-3, cfi-1, sdn-1,
unc-13, rbc-1, dep-1, dlg-1, nhr-3, hlh-30, ced-11, mig-10, afd-1, ptrn-1, unc-96, nab-1, svh-5, F43B10.1, pqn-80, shn-1, wnk-1, spc-1, cpna-5, eat-16, lin-10, syd-2, ddr-1, tol-1, ftt-2,
let-19, che-12, lgc-55, tpa-1, sam-10, unc-33, pkc-1, ncl-1, ajm-1, smp-1, goa-1, unc-129, daf-1, snf-11, cls-3, ceh-20, pha-4, apl-1, syg-2, nsy-1, egl-9, unc-2, pros-1, acy-1, che-3,
sor-1, mbk-2, lrch-1, gpb-1, dyc-1, vab-3, sax-3, egl-30, jph-1, exc-4, unc-112, rgs-1, ptp-3, ceh-6, mapk-15, unc-34, C17H11.6, unc-44, egl-44, dpy-23, F47G4.4, jnk-1, ccep-290, sup-12, tag-180,
ebax-1, daf-3, gar-3, lin-17, klc-2, sem-4, unc-80, csnk-1, ten-1, clip-1, unc-103, hda-4, ark-1, rpm-1, mig-15, hmr-1, rhgf-2, exc-7, apb-1, kin-29, unc-16, ric-3, toca-1, zoo-1, ccb-1
